HT29
Homo sapiens, Harmonizome dataset CCLE Cell Line Gene Expression Profiles

Set type: cell line
Association: gene-cell line associations by differential expression of gene across cell lines
Measurement: gene expression by microarray

High expression (304):
FFAR4, CHRAC1, RASSF7, KLC4, VSIG2, SLC23A3, SPHK2, DHRS11, AKT1S1, HCAR1, MYOM3, U2AF2, HOXB9, RHBDF1, SNRNP70, PPP1R37, UPF2, NLE1, HIRA, HOXA11, NOXO1, EIF3H, MYRFL, TAF15, TMEM54,
LIPE, PTGES2, POMP, TPPP3, SNORA64, ABCA2, IL22RA1, SIGIRR, POLR1D, SAMD10, LOC100132356, ADAP1, GTF3A, LYPLA2, MTIF3, RPL28, TM4SF4, AKR7A3, NMUR2, MARK2, TSNARE1, GCNT3, SLC25A22, MOB2, MYO19,
CREB3L1, DGCR11, TPPP, SLC25A1, SNCG, AGO2, SLC44A4, TEX26, HOXA11-AS, PRSS30P, GATD1, LIMS2, CISD3, ADAM3A, CLEC3A, CALML4, CAPN12, MRPL13, PPA2, SNUPN, AKT2, UGT1A8, APOH, REN, TBX10,
AQP5, IRF3, ZNHIT3, CTNNA3, CRACR2B, SLC75A1, CCDC42, HNRNPUL2, TBC1D17, PIH1D1, RCC1, SPG21, UQCC3, PNPLA2, NPY6RP, TPRG1L, PDCD6, TTC22, HOXA-AS3, FA2H, ARHGEF1, ZFAND2B, TRIM31, BLOC1S3, MRPL45,
NR1H3, LYZ, POU2AF2, MLLT6, HRAS, TANK, STARD10, SAMD12, OIP5, ATOH1, SLC7A1, ZNF524, ARHGAP23, ACAD9, TMEM212, SRRM5, ATP6V1B1, PAQR5, EPS8L1, LINC00901, MUC12, RNF6, HHLA2, TMUB1, SULT2B1,
NOX1, SLC12A2, CHTF8, MLXIP, SRC, SHH, POF1B, SMG9, DOK4, XKRX, TMEM223, HOXB8, TRIB1, LNX2, ANKRD53, TRAF7, CFAP300, NYNRIN, TMEM141, CIMIP2C, FHIP1B, CDK8, LMTK1, RPS11, GNB2,
TRPT1, AP1S1, SEMA4G, MUC5AC, ERF, CFL1, LOC100506172, SLC38A11, GNB1L, KRT72, PPDPF, TEX56P, DNM1, PRXL2B, CFTR, GABRP, VSIG10L, ALPK3, NAPRT, FER1L5, RAB20, TRMT2A, SLC35A2, TIRAP, FIZ1,
HOTAIR, DIP2C-AS1, GLB1L2, GPD1, F5, LOC100130502, KRT20, CARD9, NECTIN2, FAM3D, GET4, TRBV25-1, UCHL3, TNS2, FER1L4, LINC00458, CYP3A5, CYP7A1, APRT, POU2AF3, IRF2BP1, CBLL2, MZF1, GUCA2A, CYTH2,
ARHGEF16, CHMP4B, B4GALNT3, AKAP7, ETV2, IRAK1, NTSR1, NDUFB9, GIPC2, IFNA5, ZNF784, UBXN1, LIME1, UTF1, SPMAP1, AP2B1, KLK11, SFT2D3, CHMP1A, C2orf15, AIFM3, ZNF579, BCL7B, FAM149A, MICU2,
RAB1B, PPM1N, EFNA2, ZNF214, TFDP1, PGAP2, SLC29A2, MYH14, GPX2, OR51E1, CBX8, HMGA1, UQCR10, SLC17A9, KCNV2, RSPH1, PHB1, CYP1B1-AS1, ZDHHC8BP, ZNHIT2, FAM91A1, NEUROG3, EIF1AX, MMRN2, NELFB,
LRP5, ETFB, PYGB, HOTTIP, SPINK1, GCC2, CLCN2, SQLE, SBSPON, PANX3, ARFIP2, EPHB4, PLEKHJ1, DGKH, SLC28A1, LINC00310, PPP1CA, KIF9, GMDS, KDELR1, ERLN, HOXA10, USF3, MRAP2, PSMB3,
SPACA4, ESAM, MRPL49, RALY, AGRN, SLC41A3, MCRS1, ARHGAP32, NUBP2, PGCKA1, IL36R, LSM14B, SLC1A5, MOGAT3, TEX55, CLN6, CA9, TMEM222, BCAP31, ANXA13, SERPINA1, NUDT22, BMP4, ATP2C2, LYPD4,
HSDL2, UNC45B, ZNF587, CNOT3

Low expression (163):
CXorf58, CGGBP1, ASH2L, ZNF654, FBLN7, FAM120B, ZNF75A, TYW2, BOD1L2, VPS37A, SARAF, NSD3, IL36G, GABBR1, ITIH3, HLTF, PROP1, HS3ST3B1, KAT6A, ADA, GOLGA7, COMMD1, COL11A1, THAP7-AS1, PCM1,
RNF170, ZXDB, ERLIN2, HOOK3, DDX53, OXCT1, VDAC3, ZNF605, THAP1, PXK, SELENON, BAG4, HACE1, RAB11FIP2, DEGS1, USH2A, PCNX4, C3orf38, NKIRAS1, RTN1, POLB, LOC100506929, PFN4, PTGIS, STX11,
TMEM268, GRM3, LOC284950, EYA1, VSIG4, BEX3, MYO5A, CDC23, ZNF134, SH3BP5, ADCYAP1R1, FETUB, RBM20, ELP3, TTI2, XPR1, TCP11, LSM1, CHMP7, ARL2BP, RBSN, GALNT1, KRT37, ARPP21, PDGFRB,
CRYBA4, TAAR9, PACSIN3, TM2D2, ID3, ABL2, ZFPM2, ATP10D, DCDC2, ABCD2, EFCC1, ZNF18, ARSK, CRYZL1, MTMR9, INPP4A, LOC100505942, BBS5, ZNF362, FUT8, ERCC4, VAMP4, IKBKB, FNTA, HCFC2,
ART4, ARAP3, MIR99AHG, ZNF529, HK3, VPS35L, TNKS, TMEM270, IGHV1-46, LOC286367, ELOVL5, WRN, SCPEP1, ZNF304, ALK, ZNF566, ENTPD4, ZNF385C, SAT2, CDC27, H4C6, PKIG, LILRB1, SEC22C, LOC727944,
ZYG11B, LONRF1, JKAMP, VASH1, OR10H1, UBE2L6, POLR2J4, FHIP2B, SNTA1, GIT2, ECI2, DZIP1L, SOX14, SGCZ, C19orf81, SLC25A41, AKR1B1, PSMB9, VENTXP1, CLN8, CSMD2, CSGALNACT2, RAB2B, FAM234B, STOM,
PLPBP, GPR83, CA10, TMEM116, LINC01148, IFNAR1, RNF14, CDCA2, WBP2NL, ADGRL3, KATNAL1, MBTPS2, LRRC63
